Gene set: RNF111
Species: Homo sapiens
Database: Harmonizome dataset Pathway Commons Protein-Protein Interactions
Description: ring finger protein 111. The protein encoded by this gene is a nuclear RING-domain containing E3 ubiquitin ligase. This protein interacts with the transforming growth factor (TGF) -beta/NODAL signaling pathway by promoting the ubiquitination and proteosomal degradation of negative regulators, like SMAD proteins, and thereby enhances TGF-beta target-gene transcription. As a modulator of the nodal signaling cascade, this gene plays a critical role in the induction of mesoderm during embryonic development. Alternative splicing of this gene results in multiple transcript variants encoding distinct isoforms. [provided by RefSeq, Jul 2012] (NCBI Entrez Gene Database, 54778)
Link: http://www.ncbi.nlm.nih.gov/gene/54778
Set type: interacting protein
Association: protein-protein associations from low-throughput or high-throughput protein-protein interaction data
Measurement: association by data aggregation

Genes (108):
- HADHB (hydroxyacyl-CoA dehydrogenase trifunctional multienzyme complex subunit beta)
- TCOF1 (treacle ribosome biogenesis factor 1)
- UBE2E3 (ubiquitin conjugating enzyme E2 E3)
- UBE2I (ubiquitin conjugating enzyme E2 I)
- HADHA (hydroxyacyl-CoA dehydrogenase trifunctional multienzyme complex subunit alpha)
- NKAPD1 (NKAP domain containing 1)
- CSNK2A2 (casein kinase 2 alpha 2)
- BRD2 (bromodomain containing 2)
- EIF3J (eukaryotic translation initiation factor 3 subunit J)
- PML (PML nuclear body scaffold)
- PHF7 (PHD finger protein 7)
- TRIM21 (tripartite motif containing 21)
- BCR (BCR activator of RhoGEF and GTPase)
- NRP1 (neuropilin 1)
- ANAPC11 (anaphase promoting complex subunit 11)
- MARCHF7 (membrane associated ring-CH-type finger 7)
- DEK (DEK proto-oncogene)
- TSG101 (tumor susceptibility 101)
- NKAP (NFKB activating protein)
- PLRG1 (pleiotropic regulator 1)
- HSP90AB1 (heat shock protein 90 alpha family class B member 1)
- UBE2E2 (ubiquitin conjugating enzyme E2 E2)
- HIRIP3 (HIRA interacting protein 3)
- FHL2 (four and a half LIM domains 2)
- SKI (SKI proto-oncogene)
- CSNK2B (casein kinase 2 beta)
- THRAP3 (thyroid hormone receptor associated protein 3)
- PRPF19 (pre-mRNA processing factor 19)
- UBE2V1 (ubiquitin conjugating enzyme E2 V1)
- RB1CC1 (RB1 inducible coiled-coil 1)
- COIL (coilin)
- SKIL (SKI like proto-oncogene)
- GPC4 (glypican 4)
- EFCAB14 (EF-hand calcium binding domain 14)
- PIP4K2B (phosphatidylinositol-5-phosphate 4-kinase type 2 beta)
- CTBP1 (C-terminal binding protein 1)
- XPC (XPC complex subunit, DNA damage recognition and repair factor)
- FBRS (fibrosin)
- UBE2Q2 (ubiquitin conjugating enzyme E2 Q2)
- CDC5L (cell division cycle 5 like)
- PRMT1 (protein arginine methyltransferase 1)
- KRTAP5-9 (keratin associated protein 5-9)
- CREB1 (cAMP responsive element binding protein 1)
- RYBP (RING1 and YY1 binding protein)
- GPATCH2 (G-patch domain containing 2)
- CCNL2 (cyclin L2)
- HSP90AA1 (heat shock protein 90 alpha family class A member 1)
- SDAD1 (SDA1 domain containing 1)
- BCAS2 (BCAS2 pre-mRNA processing factor)
- TRIM8 (tripartite motif containing 8)
- UBE2N (ubiquitin conjugating enzyme E2 N)
- AXIN1 (axin 1)
- TGFBR1 (transforming growth factor beta receptor 1)
- PRRC2C (proline rich coiled-coil 2C)
- SMAD7 (SMAD family member 7)
- NOLC1 (nucleolar and coiled-body phosphoprotein 1)
- RING1 (ring finger protein 1)
- EIF3B (eukaryotic translation initiation factor 3 subunit B)
- SRRM1 (serine and arginine repetitive matrix 1)
- TRAF5 (TNF receptor associated factor 5)
- UBE2D3 (ubiquitin conjugating enzyme E2 D3)
- UBE2D4 (ubiquitin conjugating enzyme E2 D4)
- ZNF687 (zinc finger protein 687)
- WDR5 (WD repeat domain 5)
- PIP4K2C (phosphatidylinositol-5-phosphate 4-kinase type 2 gamma)
- PCGF3 (polycomb group ring finger 3)
- SMAD2 (SMAD family member 2)
- SUMO3 (small ubiquitin like modifier 3)
- CDK11B (cyclin dependent kinase 11B)
- SMAD6 (SMAD family member 6)
- SAP18 (Sin3A associated protein 18)
- HAGHL (hydroxyacylglutathione hydrolase like)
- PNN (pinin, desmosome associated protein)
- YAF2 (YY1 associated factor 2)
- SDC2 (syndecan 2)
- LRSAM1 (leucine rich repeat and sterile alpha motif containing 1)
- AXIN2 (axin 2)
- UBE2G2 (ubiquitin conjugating enzyme E2 G2)
- SMAD3 (SMAD family member 3)
- UBE2E1 (ubiquitin conjugating enzyme E2 E1)
- DCAF7 (DDB1 and CUL4 associated factor 7)
- UBE2D1 (ubiquitin conjugating enzyme E2 D1)
- SQSTM1 (sequestosome 1)
- PCGF5 (polycomb group ring finger 5)
- CSNK2A1 (casein kinase 2 alpha 1)
- MVP (major vault protein)
- CCNL1 (cyclin L1)
- SUMO2 (small ubiquitin like modifier 2)
- RRP1B (ribosomal RNA processing 1B)
- ZC3H18 (zinc finger CCCH-type containing 18)
- PIP4K2A (phosphatidylinositol-5-phosphate 4-kinase type 2 alpha)
- ARK2N (arkadia (RNF111) N-terminal like PKA signaling regulator 2N)
- SAP30BP (SAP30 binding protein)
- UBE2M (ubiquitin conjugating enzyme E2 M)
- KMT2A (lysine methyltransferase 2A)
- SMURF2 (SMAD specific E3 ubiquitin protein ligase 2)
- AUTS2 (activator of transcription and developmental regulator AUTS2)
- CCDC59 (coiled-coil domain containing 59)
- UBE2D2 (ubiquitin conjugating enzyme E2 D2)
- RNF2 (ring finger protein 2)
- UBC (ubiquitin C)
- GTPBP4 (GTP binding protein 4)
- UBE2W (ubiquitin conjugating enzyme E2 W)
- UBE2K (ubiquitin conjugating enzyme E2 K)
- SUMO1 (small ubiquitin like modifier 1)
- DTX3L (deltex E3 ubiquitin ligase 3L)
- FBRSL1 (fibrosin like 1)
- CDK11A (cyclin dependent kinase 11A)
